Organism: Homo sapiens
Source: Enrichr library GWAS Catalog 2025
Set type: genes mapped to variants associated with a trait
Resource: https://www.ebi.ac.uk/gwas

Genes (36):
SEC16B, ADGRG6, TENT5A, BCKDHB, PAX1, CHD2, AJAP1, FTO, MSC, LBX1, BNC2, TNIK, ABO, AGMO, EPHA4, NT5DC1, KIF24, MAGI1, CSMD1, CDH13, GYPB, CREB5, MEIS1, PLXNA2, SOX6,
FOXA2, EYA1, BOC, HHIP, UNCX, PAX3, CHL1, MEOX2, ARF1, MTMR11, TBX1

Gene list: ADOLESCENT IDIOPATHIC SCOLIOSIS
